Organism: Rattus norvegicus
Source: miEAA, miRWalk GO mature

microRNAs (22):
rno-let-7d, rno-let-7d-3p, rno-miR-1-3p, rno-miR-15a-5p, rno-miR-15b-5p, rno-miR-16-5p, rno-miR-181b-5p, rno-miR-195-5p, rno-miR-214-3p, rno-miR-23a-3p, rno-miR-23b-3p, rno-miR-290, rno-miR-30a-5p, rno-miR-30b-5p, rno-miR-30c-5p, rno-miR-30d-5p, rno-miR-30e-5p, rno-miR-322-5p, rno-miR-324-5p, rno-miR-328a-3p, rno-miR-382-5p, rno-miR-7a-5p

microRNA set: GO0007049 cell cycle
